Organism: Homo sapiens
Source: miEAA, miRPathDB GO Biological process mature

microRNAs (272):
hsa-miR-30c-5p, hsa-miR-590-5p, hsa-miR-185-5p, hsa-miR-424-5p, hsa-miR-184, hsa-miR-505-5p, hsa-miR-214-3p, hsa-miR-5692a, hsa-miR-143-3p, hsa-let-7a-3p, hsa-miR-25-3p, hsa-miR-6733-5p, hsa-miR-1185-2-3p, hsa-miR-101-3p, hsa-miR-130a-3p, hsa-miR-200b-5p, hsa-miR-452-5p, hsa-miR-34b-5p, hsa-miR-3177-3p, hsa-miR-548x-3p, hsa-miR-3191-5p, hsa-miR-4762-5p, hsa-let-7a-5p, hsa-miR-548d-3p, hsa-miR-301b-3p,
hsa-miR-5011-5p, hsa-miR-27a-3p, hsa-miR-329-5p, hsa-miR-425-3p, hsa-miR-744-5p, hsa-let-7f-1-3p, hsa-miR-6809-3p, hsa-miR-126-3p, hsa-miR-3609, hsa-miR-4256, hsa-miR-619-3p, hsa-miR-130b-3p, hsa-miR-708-5p, hsa-miR-1255b-5p, hsa-miR-6838-5p, hsa-miR-200a-5p, hsa-miR-196b-5p, hsa-miR-181c-5p, hsa-miR-376b-3p, hsa-miR-4739, hsa-miR-519a-3p, hsa-miR-149-5p, hsa-miR-4763-3p, hsa-miR-153-3p, hsa-miR-135a-5p,
hsa-miR-7-1-3p, hsa-miR-3973, hsa-miR-1181, hsa-miR-140-5p, hsa-miR-18a-5p, hsa-miR-450b-5p, hsa-miR-656-3p, hsa-miR-155-5p, hsa-miR-449a, hsa-miR-543, hsa-miR-223-3p, hsa-miR-3150a-3p, hsa-miR-519b-3p, hsa-miR-495-3p, hsa-miR-942-5p, hsa-miR-202-3p, hsa-miR-215-5p, hsa-miR-6825-5p, hsa-miR-4712-5p, hsa-miR-6126, hsa-miR-664a-3p, hsa-miR-145-5p, hsa-miR-141-3p, hsa-miR-548aq-3p, hsa-miR-1321,
hsa-miR-422a, hsa-miR-376a-3p, hsa-miR-454-3p, hsa-miR-6732-5p, hsa-miR-3175, hsa-miR-34a-5p, hsa-miR-128-1-5p, hsa-miR-146a-5p, hsa-let-7b-3p, hsa-miR-363-3p, hsa-let-7g-3p, hsa-miR-15b-5p, hsa-miR-296-3p, hsa-miR-1229-3p, hsa-miR-497-5p, hsa-miR-221-3p, hsa-miR-624-3p, hsa-miR-6885-5p, hsa-miR-126-5p, hsa-miR-301a-3p, hsa-miR-6878-5p, hsa-miR-20a-5p, hsa-miR-548n, hsa-miR-205-5p, hsa-miR-6887-5p,
hsa-miR-4295, hsa-miR-16-5p, hsa-miR-6739-5p, hsa-miR-331-3p, hsa-miR-27b-3p, hsa-miR-128-3p, hsa-miR-4509, hsa-miR-889-3p, hsa-miR-212-3p, hsa-miR-10a-5p, hsa-miR-491-5p, hsa-miR-548ac, hsa-miR-92a-2-5p, hsa-miR-5681b, hsa-miR-203a-3p, hsa-miR-6763-5p, hsa-miR-519c-3p, hsa-miR-199b-5p, hsa-miR-181b-5p, hsa-miR-6826-5p, hsa-miR-548ah-5p, hsa-miR-138-5p, hsa-miR-6800-5p, hsa-miR-2277-5p, hsa-miR-615-3p,
hsa-miR-548j-3p, hsa-miR-1255a, hsa-let-7c-3p, hsa-miR-100-5p, hsa-miR-646, hsa-miR-23a-3p, hsa-miR-1185-1-3p, hsa-miR-32-5p, hsa-miR-4720-3p, hsa-miR-133a-5p, hsa-miR-4262, hsa-miR-148a-3p, hsa-miR-3680-3p, hsa-miR-410-3p, hsa-miR-503-5p, hsa-miR-17-5p, hsa-miR-320b, hsa-miR-186-5p, hsa-miR-2110, hsa-miR-6512-5p, hsa-miR-181d-5p, hsa-miR-1246, hsa-miR-29b-3p, hsa-miR-181a-5p, hsa-miR-9-5p,
hsa-miR-548e-5p, hsa-miR-507, hsa-miR-494-3p, hsa-miR-342-3p, hsa-miR-107, hsa-miR-548aj-3p, hsa-miR-548z, hsa-miR-98-3p, hsa-miR-21-5p, hsa-miR-541-5p, hsa-miR-4666a-3p, hsa-miR-195-5p, hsa-miR-520d-5p, hsa-miR-218-5p, hsa-miR-326, hsa-miR-4795-3p, hsa-miR-155-3p, hsa-miR-26a-5p, hsa-miR-9-3p, hsa-miR-328-5p, hsa-miR-33a-5p, hsa-miR-200a-3p, hsa-miR-301a-5p, hsa-let-7b-5p, hsa-miR-6731-5p,
hsa-miR-6889-5p, hsa-miR-8085, hsa-miR-519d-3p, hsa-miR-4756-5p, hsa-miR-605-3p, hsa-miR-488-5p, hsa-miR-92b-3p, hsa-miR-204-5p, hsa-miR-381-3p, hsa-miR-638, hsa-miR-10b-5p, hsa-miR-4671-5p, hsa-miR-3692-3p, hsa-miR-95-5p, hsa-miR-203a-5p, hsa-miR-548ah-3p, hsa-miR-199a-5p, hsa-miR-30b-5p, hsa-miR-378a-3p, hsa-miR-93-5p, hsa-miR-302a-5p, hsa-miR-31-5p, hsa-miR-23b-3p, hsa-miR-125b-5p, hsa-miR-3666,
hsa-miR-548bb-3p, hsa-miR-200b-3p, hsa-miR-5688, hsa-miR-5681a, hsa-miR-182-5p, hsa-miR-6833-3p, hsa-let-7c-5p, hsa-miR-34a-3p, hsa-miR-486-3p, hsa-miR-211-5p, hsa-miR-98-5p, hsa-miR-20b-5p, hsa-miR-24-3p, hsa-miR-29c-3p, hsa-miR-190a-3p, hsa-miR-607, hsa-miR-3153, hsa-miR-199a-3p, hsa-miR-22-3p, hsa-miR-367-3p, hsa-miR-200c-3p, hsa-miR-6777-5p, hsa-miR-29a-3p, hsa-miR-548l, hsa-miR-8076,
hsa-miR-144-3p, hsa-miR-429, hsa-miR-200c-5p, hsa-miR-198, hsa-miR-1207-5p, hsa-miR-92a-3p, hsa-miR-4761-3p, hsa-miR-92a-1-5p, hsa-miR-135b-5p, hsa-miR-548am-3p, hsa-miR-548ae-3p, hsa-miR-19a-3p, hsa-miR-6820-5p, hsa-miR-34c-5p, hsa-miR-125a-5p, hsa-miR-19b-3p, hsa-miR-877-5p, hsa-miR-30d-5p, hsa-miR-17-3p, hsa-miR-106b-5p, hsa-miR-490-5p, hsa-miR-6083, hsa-miR-604, hsa-miR-106a-5p, hsa-miR-3925-3p,
hsa-miR-548at-5p, hsa-miR-133b, hsa-miR-524-5p, hsa-miR-15a-5p, hsa-miR-206, hsa-miR-557, hsa-miR-4653-5p, hsa-miR-103a-3p, hsa-miR-5571-5p, hsa-miR-4325, hsa-miR-300, hsa-miR-4768-5p, hsa-let-7f-2-3p, hsa-miR-4678, hsa-miR-1277-5p, hsa-miR-770-5p, hsa-miR-4302, hsa-miR-222-3p, hsa-miR-365a-3p, hsa-miR-320c, hsa-miR-1257, hsa-miR-548h-3p

microRNA set: transcription DNA-templated
